negative regulation of hyaluronan biosynthetic process (GO:1900126)
Mus musculus, miEAA, GO Annotations indirect mature

microRNAs (8):
mmu-miR-297a-5p mmu-miR-153-3p mmu-miR-19b-3p mmu-miR-29b-2-5p mmu-miR-301b-3p mmu-miR-130b-3p mmu-miR-340-5p mmu-miR-181b-5p
